Gene set: PMC6547541-13059 2019 1713 MOESM2 ESM.xlsx-PageRank DN-Unnamed 41
Species: Homo sapiens
Database: Enrichr library Rummagene signatures
Study: PMC6547541
Set type: gene sets mined from supplementary tables of open-access papers
Resource: https://rummagene.com/

Labelled down (146):
- TBL1Y (transducin beta like 1 Y-linked)
- PLA2G1B (phospholipase A2 group IB)
- PDPK2P (3-phosphoinositide dependent protein kinase 2, pseudogene)
- E2F3 (E2F transcription factor 3)
- NR2F2 (nuclear receptor subfamily 2 group F member 2)
- PROX1 (prospero homeobox 1)
- TADA3 (transcriptional adaptor 3)
- STAT1 (signal transducer and activator of transcription 1)
- RNF40 (ring finger protein 40)
- NFKBIB (NFKB inhibitor beta)
- PIWIL4 (piwi like RNA-mediated gene silencing 4)
- PBX1 (PBX homeobox 1)
- ZNF655 (zinc finger protein 655)
- RBM15B (RNA binding motif protein 15B)
- MECP2 (methyl-CpG binding protein 2)
- SUPT5H (SPT5 homolog, DSIF elongation factor subunit)
- SATB1 (SATB homeobox 1)
- REL (REL proto-oncogene, NF-kB subunit)
- POU2AF1 (POU class 2 homeobox associating factor 1)
- PRKDC (protein kinase, DNA-activated, catalytic subunit)
- SMARCD3 (SWI/SNF related BAF chromatin remodeling complex subunit D3)
- MYBBP1A (MYB binding protein 1a)
- PRDM16 (PR/SET domain 16)
- SMAD6 (SMAD family member 6)
- FZD5 (frizzled class receptor 5)
- SLC9A1 (solute carrier family 9 member A1)
- SORBS3 (sorbin and SH3 domain containing 3)
- NME1-NME2 (NME1-NME2 readthrough)
- SMG5 (SMG5 nonsense mediated mRNA decay factor)
- TBL1X (transducin beta like 1 X-linked)
- TCF3 (transcription factor 3)
- RAB27A (RAB27A, member RAS oncogene family)
- NFE2L3 (NFE2 like bZIP transcription factor 3)
- ELP1 (elongator acetyltransferase complex subunit 1)
- NME2P1 (NME2 pseudogene 1)
- MED12 (mediator complex subunit 12)
- MNX1 (motor neuron and pancreas homeobox 1)
- TIPARP (TCDD inducible poly(ADP-ribose) polymerase)
- PINK1 (PTEN induced kinase 1)
- SIRT6 (sirtuin 6)
- SPRED2 (sprouty related EVH1 domain containing 2)
- ZFHX3 (zinc finger homeobox 3)
- TFE3 (transcription factor binding to IGHM enhancer 3)
- RPS6KB2 (ribosomal protein S6 kinase B2)
- THRAP3 (thyroid hormone receptor associated protein 3)
- SUB1 (SUB1 regulator of transcription)
- IRF5 (interferon regulatory factor 5)
- ERP29 (endoplasmic reticulum protein 29)
- SMARCD1 (SWI/SNF related BAF chromatin remodeling complex subunit D1)
- SMO (smoothened, frizzled class receptor)
- SAMHD1 (SAM and HD domain containing deoxynucleoside triphosphate triphosphohydrolase 1)
- TSPAN8 (tetraspanin 8)
- HMG20B (high mobility group 20B)
- RPL7 (ribosomal protein L7)
- JUN (Jun proto-oncogene, AP-1 transcription factor subunit)
- IGF2 (insulin like growth factor 2)
- TOB2 (transducer of ERBB2, 2)
- SMAD1 (SMAD family member 1)
- HSBP1 (heat shock factor binding protein 1)
- MNDA (myeloid cell nuclear differentiation antigen)
- TOP1 (DNA topoisomerase I)
- PIM1 (Pim-1 proto-oncogene, serine/threonine kinase)
- TRIM24 (tripartite motif containing 24)
- ITGA6 (integrin subunit alpha 6)
- TFAM (transcription factor A, mitochondrial)
- U2AF2 (U2 small nuclear RNA auxiliary factor 2)
- POLD1 (DNA polymerase delta 1, catalytic subunit)
- MRTFA (myocardin related transcription factor A)
- ZFP36 (ZFP36 zinc finger CCCH-type)
- SFPQ (splicing factor proline and glutamine rich)
- IRAK1 (interleukin 1 receptor associated kinase 1)
- TRADD (TNFRSF1A associated via death domain)
- MKKS (MKKS centrosomal shuttling protein)
- MEGF8 (multiple EGF like domains 8)
- PLA2G10 (phospholipase A2 group X)
- MED1 (mediator complex subunit 1)
- NR2F6 (nuclear receptor subfamily 2 group F member 6)
- PSMB10 (proteasome 20S subunit beta 10)
- RBX1 (ring-box 1)
- BUD23 (BUD23 rRNA methyltransferase and ribosome maturation factor)
- PYHIN1 (pyrin and HIN domain family member 1)
- WWC1 (WW and C2 domain containing 1)
- RBPJ (recombination signal binding protein for immunoglobulin kappa J region)
- HMGA1 (high mobility group AT-hook 1)
- RPL39 (ribosomal protein L39)
- TAF8 (TATA-box binding protein associated factor 8)
- KDM6A (lysine demethylase 6A)
- SAV1 (salvador family WW domain containing protein 1)
- TAF11 (TATA-box binding protein associated factor 11)
- FGF10 (fibroblast growth factor 10)
- TRIM62 (tripartite motif containing 62)
- TAF6 (TATA-box binding protein associated factor 6)
- RTF1 (RTF1 homolog, Paf1/RNA polymerase II complex component)
- HOXB2 (homeobox B2)
- PTPN22 (protein tyrosine phosphatase non-receptor type 22)
- OVOL1 (ovo like transcriptional repressor 1)
- KANK2 (KN motif and ankyrin repeat domains 2)
- LSM14A (LSM14A mRNA processing body assembly factor)
- PAWR (pro-apoptotic WT1 regulator)
- USP21 (ubiquitin specific peptidase 21)
- F2RL1 (F2R like trypsin receptor 1)
- OTUD7B (OTU deubiquitinase 7B)
- SCRT1 (scratch family transcriptional repressor 1)
- SRPK1 (SRSF protein kinase 1)
- ZNF511 (zinc finger protein 511)
- XRCC6 (X-ray repair cross complementing 6)
- PARP10 (poly(ADP-ribose) polymerase family member 10)
- TRIM8 (tripartite motif containing 8)
- VARS2 (valyl-tRNA synthetase 2, mitochondrial)
- TICAM1 (TIR domain containing adaptor molecule 1)
- TAF15 (TATA-box binding protein associated factor 15)
- SIRT7 (sirtuin 7)
- STRAP (serine/threonine kinase receptor associated protein)
- NCOA2 (nuclear receptor coactivator 2)
- OTX1 (orthodenticle homeobox 1)
- MAP3K5 (mitogen-activated protein kinase kinase kinase 5)
- MKNK1 (MAPK interacting serine/threonine kinase 1)
- PTPA (protein phosphatase 2 phosphatase activator)
- RALY (RALY heterogeneous nuclear ribonucleoprotein)
- MAP2K3 (mitogen-activated protein kinase kinase 3)
- ZBTB16 (zinc finger and BTB domain containing 16)
- TRAF7 (TNF receptor associated factor 7)
- LMNA (lamin A/C)
- FABP4 (fatty acid binding protein 4)
- LGR4 (leucine rich repeat containing G protein-coupled receptor 4)
- NKX6-1 (NK6 homeobox 1)
- PTK2B (protein tyrosine kinase 2 beta)
- NPNT (nephronectin)
- MNAT1 (MNAT1 component of CDK activating kinase)
- NME2 (NME/NM23 nucleoside diphosphate kinase 2)
- RAF1 (Raf-1 proto-oncogene, serine/threonine kinase)
- TGIF2 (TGFB induced factor homeobox 2)
- YAP1 (Yes1 associated transcriptional regulator)
- NOP2 (NOP2 nucleolar protein)
- S1PR1 (sphingosine-1-phosphate receptor 1)
- TET2 (tet methylcytosine dioxygenase 2)
- PDPK1 (3-phosphoinositide dependent protein kinase 1)
- CTNNBIP1 (catenin beta interacting protein 1)
- EP300 (EP300 lysine acetyltransferase)
- RPS2 (ribosomal protein S2)
- SMARCB1 (SWI/SNF related BAF chromatin remodeling complex subunit B1)
- TARBP2 (TARBP2 subunit of RISC loading complex)
- MED25 (mediator complex subunit 25)
- TSKU (tsukushi, small leucine rich proteoglycan)
- NOS1 (nitric oxide synthase 1)
- SSB (small RNA binding exonuclease protection factor La)
